ryanodine-sensitive calcium-release channel activity (GO:0005219)
Homo sapiens, miEAA, GO Annotations indirect mature

microRNAs (10):
hsa-let-7c-5p, hsa-miR-124-3p, hsa-miR-17-5p, hsa-miR-24-3p, hsa-miR-25-3p, hsa-miR-26b-5p, hsa-miR-335-5p, hsa-miR-34a-5p, hsa-miR-367-5p, hsa-miR-375-3p
